prostaglandin E2 9-reductase activity
Bos taurus, Gene Ontology annotations

Catalysis of the reaction: (5Z,13E)-(15S)-9-alpha,11-alpha,15-trihydroxyprosta-5,13-dienoate + NADP+ = (5Z,13E)-(15S)-11-alpha,15-dihydroxy-9-oxoprosta-5,13-dienoate + NADPH.

Identifier: GO:0050221
Parent terms: is a oxidoreductase activity, acting on the CH-OH group of donors, NAD or NADP as acceptor
Aspect: molecular function
Evidence codes: IEA electronic annotation; ISS sequence or structural similarity

Genes annotated directly (3):
- CBR1 (carbonyl reductase 1): enables, IEA; ISS
- MGC127133 (20-beta-hydroxysteroid dehydrogenase-like): enables, IEA
- CBR3 (carbonyl reductase 3): enables, IEA
